REST
Homo sapiens, Harmonizome dataset JASPAR Predicted Transcription Factor Targets

RE1-silencing transcription factor. This gene encodes a transcriptional repressor that represses neuronal genes in non-neuronal tissues. It is a member of the Kruppel-type zinc finger transcription factor family. It represses transcription by binding a DNA sequence element called the neuron-restrictive silencer element. The protein is also found in undifferentiated neuronal progenitor cells and it is thought that this repressor may act as a master negative regular of neurogenesis. Alternatively spliced transcript variants have been described [provided by RefSeq, Jul 2010] (NCBI Entrez Gene Database, 5978)

Link: http://www.ncbi.nlm.nih.gov/gene/5978
Set type: transcription factor
Association: target gene-transcription factor associations predicted using known transcription factor binding site motifs
Measurement: association by computational motif search

Genes (35):
DDX39B TRIM40 BRD2 REXO1L2P RNF39 EHMT2 TRIM26 FCGR1BP MIR3687-1 NEU1 RFLNB MILR1 HCP5 GTPBP6 PRRC2A LINC00685 SLC25A26 REXO1L1P GNL1 MIR3648-1 CYP21A2 VARS1 FLOT1 LOC401242 NBPF14
ZFP57 TNXB ATP6V1G2-DDX39B LSM2 GPHRB WASHC2A TCF19 TNF HLA-E HCG26
